Organism: Caenorhabditis elegans
Source: WormEnrichr
Each entry lists genes associated with a phenotype.

egl-15, syd-9, sem-3, sem-5, sem-2 (hermaphrodite sex muscle development variant WBPhenotype:0000282)
plx-1, lin-17, unc-6, egl-20, rsy-1, lin-44, mig-1 (inhibition of synaptogenesis defective WBPhenotype:0001798)
unc-31, rpm-1, tab-1, egl-30, glr-1, mec-3 (harsh body touch resistant WBPhenotype:0000397)
lin-15B, lin-15A, egl-38, CE7X_3.2, dmd-3, fli-1, lin-41 (tail development variant WBPhenotype:0000805)
let-765, egl-38, mab-9, lin-49, pop-1, lin-47 (B lineage variant WBPhenotype:0000830)
lag-2, lin-12, lag-1, lev-11, ehn-2 (anus development variant WBPhenotype:0000094)
glp-1, let-4, egg-6, lag-2, lin-12, lag-1, bltp-3B, ehn-2 (excretory system development variant WBPhenotype:0000621)
sel-8, glp-1, lag-2, lin-12, lag-1, ehn-2 (no rectum WBPhenotype:0001098)
sel-8, glp-1, lag-2, lag-1, lat-1, ehn-2 (nose twisted WBPhenotype:0001099)
ten-1, emb-4, gex-2, arx-2, ceh-51, abi-1 (pharynx disorganized WBPhenotype:0000490)
unc-89, phm-3, emb-4, phm-2, pxl-1, imp-2, ceh-51, unc-82 (pharyngeal muscle morphology variant WBPhenotype:0001046)
emb-4, phm-2, pha-2, tbx-35, ceh-51 (terminal bulb morphology variant WBPhenotype:0001525)
sep-1, nhr-23, emb-8, cyp-31A2, rad-51 (eggshell morphology variant WBPhenotype:0001836)
emb-15, emb-24, ddb-1, emb-9, rhr-1, egl-18 (pretzel arrest WBPhenotype:0000369)
pat-11, let-454, pxl-1, vha-8, emb-9, let-2, let-75 (pumping absent WBPhenotype:0001396)
emb-13, emb-30, par-3, nmy-2, emb-1 (cytoplasmic streaming defective WBPhenotype:0000360)
cdd-1, cdd-2, emb-34, fat-2, unc-52, rad-51, emb-17, par-4 (egg shape variable WBPhenotype:0000373)
cdc-26, emb-27, zyg-11, emb-30, K10D2.5, cks-1, emb-1 (meiosis metaphase to anaphase transition block WBPhenotype:0001216)
rpt-6, cdc-48.3, emb-30, fzy-1, mat-1 (mitotic metaphase to anaphase transition defect WBPhenotype:0001497)
evl-3, evl-12, evl-23, apc-1, evl-13, evl-24, let-418 (no uterine cavity WBPhenotype:0000376)
snb-1, unc-26, mau-5, exp-2, slo-1 (jerky movement WBPhenotype:0000455)
fat-3, fat-2, rme-2, gld-1, glp-4, mog-5, fem-3 (sperm recruitment variant WBPhenotype:0001823)
fat-7, fat-6, fat-5, paqr-2, W06D12.8 (cold hypersensitive WBPhenotype:0002360)
fer-7, elt-1, eri-3, mib-1, fer-1, inpp-5K (sperm nonmotile WBPhenotype:0000387)
fcd-2, eri-3, mib-1, mrpl-9, fer-6, kgb-1, rpn-10, fer-14 (fertilization defective hermaphrodite WBPhenotype:0001386)
sec-31, fli-1, mek-2, lin-45, mpk-1 (germ nuclei rachis WBPhenotype:0001691)
flr-3, unc-75, flr-4, unc-25, flr-1 (expulsion infrequent WBPhenotype:0000380)
unc-31, flr-4, syx-3, inx-16, flr-1 (defecation missing motor steps WBPhenotype:0000391)
flr-3, flr-4, pbo-4, egl-8, pbo-5, elo-2, flr-1 (posterior body wall contraction defective WBPhenotype:0001641)
flu-1, shc-1, pst-1, flu-3, flu-4, apy-1, him-7 (intestinal fluorescence increased WBPhenotype:0000392)
plc-3, flu-1, rsp-8, vha-8, egl-8, nhx-2, him-7 (intestinal physiology variant WBPhenotype:0001093)
cki-1, san-1, wrn-1, gad-1, chk-1, mdf-1, hpr-17, gid-7 (cell cycle variant WBPhenotype:0000740)
lin-17, mom-4, lin-18, lit-1, mom-1, mom-2, xnd-1 (pattern antibody staining variant WBPhenotype:0002216)
gbb-2, goa-1, gbb-1, gar-2, cpx-1 (acetylcholinesterase inhibitor hypersensitive WBPhenotype:0000500)
gas-2, gas-1, unc-79, unc-80, unc-1 (diethyl ether hypersensitive WBPhenotype:0001610)
unc-64, nduf-6, gas-2, gas-1, unc-79, ndus-8, unc-80, nuo-1 (halothane hypersensitive WBPhenotype:0001611)
unc-105, gas-1, ucp-4, unc-112, unc-52, let-2 (mitochondrial respiratory chain variant WBPhenotype:0002142)
pho-1, ges-1, hcf-1, prg-1, glp-4 (electrophoretic variant protein WBPhenotype:0000394)
eef-1A.1, ddb-1, mek-2, lin-45, mett-10, gld-1, mpk-1, M18.6 (germ cell arrest WBPhenotype:0000866)
glp-1, eat-3, pink-1, drp-1, bec-1, fzo-1, unc-51 (mitochondrial DNA repair variant WBPhenotype:0002120)

Collection: Phenotypes WormBase 2018
